Gene group: Nascent polypeptide-associated complex subunits (NACS)
Species: Drosophila melanogaster
Database: FlyBase gene groups
Identifier: FBgg0001786
Child terms with annotated genes: Nascent polypeptide-associated complex alpha subunits (NACA) (2); Nascent polypeptide-associated complex beta subunits (NACB) (7)

Nascent polypeptide-associated complex alpha subunits (NACA) (2):
- Nacalpha (Nascent polypeptide associated complex protein alpha subunit)
- gNacalpha (germinal nascent polypeptide-associated complex alpha subunit)

Nascent polypeptide-associated complex beta subunits (NACB) (7):
- uncNacbeta (uncharacterized nascent polypeptide-associated complex beta subunit)
- betaNACtes1 (Nascent-associated complex beta-subunit-like, testis 1)
- betaNACtes6 (Nascent-associated complex beta-subunit-like, testis 6)
- betaNACtes2 (Nascent-associated complex beta-subunit-like, testis 2)
- bic (bicaudal)
- betaNACtes3 (Nascent-associated complex beta-subunit-like, testis 3)
- betaNACtes4 (Nascent-associated complex beta-subunit-like, testis 4)
